# all-trans-retinyl-palmitate hydrolase, 11-cis retinol forming activity

Organism: Danio rerio
Source: Gene Ontology annotations
Aspect: molecular function
Evidence codes: IEA electronic annotation; ISS sequence or structural similarity

Catalysis of the reaction: H2O + all-trans-retinyl palmitate = 11-cis-retinol + H+ + palmitate.

Genes annotated directly (2):
- rpe65a (retinoid isomerohydrolase RPE65 a): enables, ISS; IEA
- rpe65c (retinoid isomerohydrolase RPE65 c): enables, ISS; IEA

Identifier: GO:0052884
Parent terms: is a retinyl-palmitate esterase activity
